Periportal Region hepatocyte - Liver
Homo sapiens, Enrichr library HuBMAP ASCTplusB augmented 2022

Set type: marker genes of a cell type
Resource: https://hubmapconsortium.github.io/ccf-asct-reporter/

Genes (102):
- A1CF (APOBEC1 complementation factor)
- ABAT (4-aminobutyrate aminotransferase)
- ABCB4 (ATP binding cassette subfamily B member 4)
- ABCG5 (ATP binding cassette subfamily G member 5)
- ABCG8 (ATP binding cassette subfamily G member 8)
- ACMSD (aminocarboxymuconate semialdehyde decarboxylase)
- ACSM2A (acyl-CoA synthetase medium chain family member 2A)
- ACSM2B (acyl-CoA synthetase medium chain family member 2B)
- ACSM5 (acyl-CoA synthetase medium chain family member 5)
- ADH6 (alcohol dehydrogenase 6 (class V))
- AGMO (alkylglycerol monooxygenase)
- AGTR1 (angiotensin II receptor type 1)
- AGXT (alanine--glyoxylate aminotransferase)
- ALDH1L1 (aldehyde dehydrogenase 1 family member L1)
- ALDH6A1 (aldehyde dehydrogenase 6 family member A1)
- ALDH8A1 (aldehyde dehydrogenase 8 family member A1)
- ALDOB (aldolase, fructose-bisphosphate B)
- AMDHD1 (amidohydrolase domain containing 1)
- ANGPTL3 (angiopoietin like 3)
- APOB (apolipoprotein B)
- APOC4-APOC2 (APOC4-APOC2 readthrough (NMD candidate))
- ARG1 (arginase 1)
- ATP2B2 (ATPase plasma membrane Ca2+ transporting 2)
- BHMT (betaine--homocysteine S-methyltransferase)
- BHMT2 (betaine--homocysteine S-methyltransferase 2)
- C2 (complement C2)
- C4A (complement C4A (Chido/Rodgers blood group))
- C4BPA (complement component 4 binding protein alpha)
- C6 (complement C6)
- C8A (complement C8 alpha chain)
- C8B (complement C8 beta chain)
- CDO1 (cysteine dioxygenase type 1)
- CFB (complement factor B)
- CP (ceruloplasmin)
- CPB2 (carboxypeptidase B2)
- CPN1 (carboxypeptidase N subunit 1)
- CPS1 (carbamoyl-phosphate synthase 1)
- CYP2A7 (cytochrome P450 family 2 subfamily A member 7)
- CYP2J2 (cytochrome P450 family 2 subfamily J member 2)
- CYP8B1 (cytochrome P450 family 8 subfamily B member 1)
- DMGDH (dimethylglycine dehydrogenase)
- EHHADH (enoyl-CoA hydratase and 3-hydroxyacyl CoA dehydrogenase)
- ETNPPL (ethanolamine-phosphate phospho-lyase)
- F11 (coagulation factor XI)
- F13B (coagulation factor XIII B chain)
- F7 (coagulation factor VII)
- FAM20A (FAM20A golgi associated secretory pathway pseudokinase)
- FBP1 (fructose-bisphosphatase 1)
- FGA (fibrinogen alpha chain)
- FGL1 (fibrinogen like 1)
- G6PC1 (glucose-6-phosphatase catalytic subunit 1)
- GATM (glycine amidinotransferase)
- GC (GC vitamin D binding protein)
- GCKR (glucokinase regulator)
- GYS2 (glycogen synthase 2)
- HABP2 (hyaluronan binding protein 2)
- HAL (histidine ammonia-lyase)
- HGD (homogentisate 1,2-dioxygenase)
- HJV (hemojuvelin BMP co-receptor)
- HPD (4-hydroxyphenylpyruvate dioxygenase)
- HPX (hemopexin)
- HRG (histidine rich glycoprotein)
- HSD17B6 (hydroxysteroid 17-beta dehydrogenase 6)
- ITIH1 (inter-alpha-trypsin inhibitor heavy chain 1)
- ITIH2 (inter-alpha-trypsin inhibitor heavy chain 2)
- ITIH3 (inter-alpha-trypsin inhibitor heavy chain 3)
- ITIH4 (inter-alpha-trypsin inhibitor heavy chain 4)
- KLKB1 (kallikrein B1)
- KMO (kynurenine 3-monooxygenase)
- KNG1 (kininogen 1)
- LEAP2 (liver enriched antimicrobial peptide 2)
- LIPC (lipase C, hepatic type)
- MASP1 (MBL associated serine protease 1)
- MAT1A (methionine adenosyltransferase 1A)
- MST1 (macrophage stimulating 1)
- MTTP (microsomal triglyceride transfer protein)
- PAH (phenylalanine hydroxylase)
- PCK1 (phosphoenolpyruvate carboxykinase 1)
- PLA2G12B (phospholipase A2 group XIIB)
- PLG (plasminogen)
- PON1 (paraoxonase 1)
- PON3 (paraoxonase 3)
- PROC (protein C, inactivator of coagulation factors Va and VIIIa)
- RBP4 (retinol binding protein 4)
- RGN (regucalcin)
- SEC16B (SEC16 homolog B, endoplasmic reticulum export factor)
- SELENOP (selenoprotein P)
- SERPINA10 (serpin family A member 10)
- SERPINC1 (serpin family C member 1)
- SERPIND1 (serpin family D member 1)
- SERPINF2 (serpin family F member 2)
- SERPING1 (serpin family G member 1)
- SLC17A2 (solute carrier family 17 member 2)
- SLC25A18 (solute carrier family 25 member 18)
- SLC38A3 (solute carrier family 38 member 3)
- SLC38A4 (solute carrier family 38 member 4)
- SLC7A2 (solute carrier family 7 member 2)
- TAT (tyrosine aminotransferase)
- TFR2 (transferrin receptor 2)
- TLCD4 (TLC domain containing 4)
- UGT2B4 (UDP glucuronosyltransferase family 2 member B4)
- UPB1 (beta-ureidopropionase 1)
